Organism: Homo sapiens
Source: KEA3, Cheng.PPI library
Content: binding partners compiled by Cheng and colleagues

Interacting proteins (161):
AKR1C1, ARRB1, ARRB2, ATP1A1, ATP5F1B, AVPR2, BAZ1B, BCL2, BCL3, BLVRA, BRAF, BTBD10, C1QBP, CASP8, CASP9, CAV1, CCDC6, CDC25C, CEBPB, CIITA, CPXM1, CREM, CRP, DAPK1, DCC,
DISP1, DUSP1, DUSP10, DUSP3, DUSP4, DUSP5, DUSP6, DUSP9, ELK1, EPOR, ESR1, ETS1, FASN, FCGR2B, FKBP2, FPR1, GAB1, GAB2, GATA1, GATA4, GH1, GJA1, GMFB, GRK2, GTF2I,
H2AC4, H4C1, HDAC4, HIF1A, HMMR, HSF1, HSF4, HSPB8, ID2, IER3, INSR, JUND, KRT8, KSR2, LAMTOR3, LCK, LIPE, LRPAP1, LYN, MAP2K1, MAP2K2, MAP2K3, MAP3K14, MAPK14, MAPK8,
MAPKAPK2, MBP, METAP2, MKNK1, MYC, MYLK, NCKIPSD, NGFR, NTRK1, NTRK3, NUP153, NUP58, PAK2, PCLAF, PDE6G, PEA15, PFKM, PLAT, PLCB1, PPARA, PPP1CA, PPP2CA, PRDX3, PRKCD, PRKCE,
PRKCZ, PTPN11, PTPN5, PTPN7, PTPRB, PTPRC, PTPRE, PTPRG, PTPRJ, PTPRK, PTPRO, PTPRR, PXN, RAB4A, RAF1, RALGDS, RCAN1, RET, RNF114, RPS6KA1, RPS6KA2, RPS6KA3, RPS6KA4, RPS6KA6, RPS6KB1,
RXRA, RYK, SCAND1, SCRIB, SMAD2, SNCG, SORBS3, SP1, SPIB, SQSTM1, SREBF1, SREBF2, STAT3, STAT5A, STMN1, STMN2, SYK, SYN1, TAL1, TAL2, TCF3, TGIF1, TH, TNFSF11, TOP2B,
TP53, TSC2, TTYH3, UBR5, UBTF, USO1, VDAC1, VDR, VIM, ZNF219, ZNF7

Kinase: MAPK3 (mitogen-activated protein kinase 3)
